# RPL21

Organism: Homo sapiens
Source: miEAA, miRTarBase mature

microRNAs (11):
- hsa-miR-100-5p
- hsa-miR-106b-5p
- hsa-miR-128-3p
- hsa-miR-16-5p
- hsa-miR-17-5p
- hsa-miR-20a-5p
- hsa-miR-218-5p
- hsa-miR-221-3p
- hsa-miR-484
- hsa-miR-615-3p
- hsa-miR-652-3p
